Gene list: secretory
Species: Homo sapiens
Database: Harmonizome dataset Phosphosite Textmining Biological Term Annotations
Set type: biological term
Association: protein-biological term associations by occurrence of biological term in abstracts of publications describing phosphosite on protein
Measurement: association by text-mining

Genes (92):
ABCC8, ADAM17, AKT1, AMELY, ANXA2, APP, ARFIP1, ATP7A, BACE1, BCL2, BMP15, CABS1, CANX, CASQ2, CAV1, CDK5R1, CERT1, CFL1, CGA, CKAP4, CLIC5, CORO1A, CORO1B, CREB1, CTTN,
DCLRE1C, DLG1, DMBT1, DNAJC5, DNM1, EXOC7, EZR, FURIN, GAPDH, GDF9, GPI, GSK3B, KCNJ1, KCNJ11, KLC1, LAT, M6PR, MAPK1, MAPK3, MAPK8, MC1R, MPZ, MYH9, NFKBIA, NHERF4,
NKX2-1, NOLC1, NSF, PAM, PIGR, PITPNB, PLD1, PPP1R1B, PRH2, PRKAA1, PRKD1, PRL, PRSS1, PTK2, PTK2B, PXN, RPH3A, RPS6KA3, SELP, SLC12A2, SLC18A2, SLC18A3, SLC4A4, SNAP23, SNAP25,
SNAPIN, SNPH, SRC, STAT3, STATH, STX17, STXBP1, SYN2, SYT2, SYT4, TPD52, TRPV4, USO1, VAMP4, VASP, VIM, VTN
